GO term: cellular detoxification of aldehyde
Species: Schizosaccharomyces pombe
Database: Gene Ontology annotations
Description: Any process carried out at the cellular level that reduces or removes the toxicity of an aldehyde. These may include transport of aldehydes away from sensitive areas and to compartments or complexes whose purpose is sequestration of the toxic substance.
Identifier: GO:0110095
Parent terms: is a cellular detoxification; part of cellular response to aldehyde
Child terms with annotated genes: formaldehyde catabolic process (3); cellular detoxification of methylglyoxal (10)
Aspect: biological process
Evidence codes: IBA biological aspect of ancestor; ISS sequence or structural similarity; TAS traceable author statement

Genes annotated directly (7):
- SPOM_SPCC663.09C (dehydrogenase): involved in, ISS PMID:29034432
- SPOM_SPCC663.08C (short chain dehydrogenase): involved in, ISS PMID:29034432
- atd3 (betaine-aldehyde dehydrogenase Atd3): involved in, IBA
- osr1 (dehydrogenase): involved in, ISS PMID:29034432
- SPOM_SPAC5H10.04 (NADPH dehydrogenase): involved in, TAS PMID:16820484
- SPOM_SPCC24B10.20 (dehydrogenase): involved in, ISS PMID:29034432
- SPOM_SPBC8E4.04 (aldo/keto reductase): involved in, ISS

Further genes annotated to more specific terms (13):
fmd1, fmd3, glo2, hsp3101, hsp3102, hsp3103, hsp3104, hsp3105, sdj1, SPOM_SPAC186.08C, SPOM_SPAC29B12.13, SPOM_SPAC513.07, SPOM_SPCC13B11.03C
